# ZBTB21 (zinc finger and BTB domain containing 21)

Organism: Homo sapiens
Source: ChEA3 tissue library, brain
Content: genes co-expressed with the factor in samples of this tissue

Co-expressed genes (300):
C21orf140, UMODL1, DSCR8, ITSN1, KRTAP11-1, VDAC2P1, SAMSN1, NCAM2, POLR2CP1, CH507-9B2.1, DSTNP1, METTL21AP1, DYRK1A, GAPDHP16, ABCG1, AP000322.53, CH507-396I9.3, CH507-9B2.4, LIPI, LLPHP2, AF121897.4, CBR3, AF165138.7, AP000295.9, RNGTTP1,
TRAPPC10, RPL18AP2, PDXK, SLC5A3, ERG, PWP2, RPS26P5, SON, FBXW11P1, RBM11, RBPMSLP, RPL12P9, TMEM97P1, BACH1, SSR4P1, DNMT3L, MRPL51P2, SYNJ1, TCP10L, RPS26P4, KRTAP8-1, CH507-152C13.3, IFNAR1, RP11-718M20.5, HMGN1P2,
ETS2, MORC3, FDX1P2, ITGB2, TIMM9P2, DSCR4, TRPM2, KRTAP6-1, UBASH3A, USP25, ZNF299P, CLDN8, RIPK4, FTCD, AP001425.14, RPS9P1, TSPEAR, EVA1C, KRTAP7-1, KRTAP19-8, TPT1P1, DSCAM, KRTAP8-2P, RP11-2H8.3, SMIM11,
AGPAT3, PRM1, PRM2, TMPRSS2, DPRXP5, HLCS, SLC37A1, H2BC1, SH3BGR, TPTE, KCNE2, B3GALT5, C2CD2, SPATC1L, URB1, BRWD1, SNRPGP4, SPATA20P1, DIP2A, MAP3K7CL, LTN1, RIMKLBP1, SLC6A19, DNAJC28, TMPRSS3,
ADAMTS5, PCBP2P1, KRTAP20-1, RBMX2P1, BP-21201H5.1, ADARB1, SLC6A6P1, IL10RB, NEK4P1, ERLEC1P1, NRIP1, AP000563.2, RNF6P1, KRTAP20-4, IGSF5, DEFB124, DOP1B, ICOSLG, AIRE, PCBP3, IFNAR2, RPL39P40, HSPA13, AP000275.64, H2AC1,
RPL37P3, MX2, RAD23BP3, CLDN17, TCP10L2, CYCSP42, KRTAP20-3, CRYAA, GRIK1, ATP5MFP1, CH507-9B2.9, PRDM15, CLDN14, CH507-9B2.3, IFNGR2, VPS26C, AL354822.1, AC004022.8, CLIC6, LCA5L, APP, RUNX1, PKNOX1, MCM3AP, WDR4,
USF1P1, RSPH1, HSF2BP, BX072566.1, SIM2, CH507-9B2.5, GET1, C21orf91, KRTAP19-6, TUBA3C, PFKL, HUNK, SIK1, RP5-877J2.1, FAM3B, SNX19P3, ADAMTS1, RP11-45M22.4, PPP1R2P2, OLIG2, TEKT4, PRKG1, KRTAP20-2, BACE2, SNRPGP13,
LOC102723475, TEKT4P2, SETD4, IRGC, HEMK2, CH507-42P11.8, EXOSC3P1, CBR1, BP-2171C21.6, USP16, KCNJ6, H2AZP1, PCP4, RRP1, GXYLT1P4, TTC3, LRRC3, KRTAP8-3P, TMEM50B, PRMT2, PDE9A, ERVFRD-1, PAXBP1, YBEY, RPSAP64,
GABPA, TMC3, U2AF1, PCNT, SUMO3, POFUT2, PIGP, KCNE1, ABCC13, TNP1, MTND5P1, CBS, RP11-239C9.1, RCAN1, KRTAP22-2, RPS5P2, RP11-529P9.1, JAM2, CHODL, RP11-262H14.5, DONSON, KMT2C, RWDD2B, CFAP410, OLIG1,
AC008914.1, DYNAP, ZNF638, ARRDC3, SLC2A5, SMIM11B, SRSF9P1, RRP1B, MRPL39, MEMO1P1, TCP10L3, RIMKLB, AP000275.65, MTCYBP21, BP-2171C21.2, KLHL24, SLC6A6, TTC3P1, SCAF4, RNF135, RPL37P4, SLC16A7, ACTL9, THUMPD1, CDH16,
ATP5PBP1, UMOD, PHIP, CEP170, CSPG4P11, APOL6, DMXL1, DDHD1, LHFPL5, ELOA3P, ZFPM2, NLK, AP000705.6, PCNX1, BTAF1, RABGAP1L, TULP4, TIGD1, CEP192, CCSER1, RLIM, AKAP13, RUNX2, RGS22, CHAF1B,
RHOT1, ANKRD44, CSRNP3, RP11-153M7.3, FBXW11, AKT3, GPCPD1, BTF3P6, DDX6, SRGAP3, MX1, KRTAP22-1, BAG4, GLCE, GTSF1, SMG1, PTPRVP, ANKRD20A3P, ALPK1, RP11-98J23.1, SSBP2, NBEA, CREB5, LRP6, TET2
